Relations of Homo sapiens SLITRK3 in MSigDB transcription factor motif sets, through Pathway Commons

SLITRK3 has its expression controlled by CEBPA; DDIT3; E2F1; FOXD3; MAZ; PAX4; PITX2; PTF1A; STAT1; TCF3; TFDP1; VSX1; ZIC3.